microRNA set: neuronal dense core vesicle (GO:0098992)
Species: Rattus norvegicus
Database: miEAA, GO Annotations indirect mature

microRNAs (10):
rno-let-7d-5p rno-miR-10b-5p rno-miR-124-3p rno-miR-134-5p rno-miR-195-5p rno-miR-206-3p rno-miR-292-5p rno-miR-30a-5p rno-miR-30e-5p rno-miR-376b-5p
